# rno-miR-9

Organism: Rattus norvegicus
Source: miRecords validated targets

Validated targets (3):
- Onecut2 (one cut homeobox 2): PMID 16831872
- Pmp22 (peripheral myelin protein 22): PMID 19897751
- Fgf16 (fibroblast growth factor 16): PMID 18258830
